# At1 (id:53)

Organism: Homo sapiens
Source: Enrichr library HuBMAP ASCT plus B augmented w RNAseq Coexpression
Set type: marker genes of a cell type
Resource: https://hubmapconsortium.github.io/ccf-asct-reporter/

Genes (99):
ADCY6, AGER, AMOTL2, ANO1, ANTXR1, AQP4, ARHGAP29, ARHGEF17, BCAM, BCAR1, BOK, CAP2, CARD10, CAV1, CAV2, CDC42EP1, CHST3, CLDN1, COL12A1, COL16A1, COL4A5, CTTN, DAB2IP, DDAH1, DDR1,
DSP, EFEMP1, EGFR, EHD2, EMP2, EPAS1, EPHA2, ERBB2, ERRFI1, FKBP9, GNG12, GPC1, GPR39, HSPB8, IGFBP3, ITGA3, ITGB4, KIAA1217, KRT7, KRT80, LAMA3, LAMA5, LAMB1, LAMB2, LAMC2,
LRIG3, LURAP1L, MET, MYO1B, NAV2, NCKAP1, NFIB, NR2F2, NTN4, NUAK1, OSMR, PACSIN3, PARVA, PERP, PLS3, PPIC, PPL, PPP1R3C, PTPN21, PTPRF, PTPRK, PTPRU, RHBDF1, RHOD, RND3,
S100A13, S100A16, SCARA3, SDC1, SDC4, SEMA3F, SERTAD4, SH3BP4, SH3D19, SHROOM3, SNX7, SOX9, SRPX2, SYDE1, TEAD1, TEAD3, THSD4, TJP1, TM4SF1, TMEM54, TNS2, TPBG, WWTR1, YAP1
